# tRNA(Ile)-lysidine synthase activity

Organism: Aspergillus nidulans FGSC A4
Source: Gene Ontology annotations
Aspect: molecular function
Evidence codes: IBA biological aspect of ancestor

Catalysis of the reaction: ATP + cytidine(34) in tRNA(Ile2) + L-lysine = AMP + diphosphate + H+ + lysidine(34) in tRNA(Ile2). This modification converts both the codon specificity of tRNA(Ile) from AUG to AUA and its amino acid specificity from methionine to isoleucine.

Genes annotated directly (1):
- ANIA_00114 (tRNA lysidine(34) synthetase): enables, IBA

Identifier: GO:0032267
Synonyms: tRNA(Ile)-2-lysyl-cytidine synthase activity; tRNA(Ile)-lysidine synthetase activity
Parent terms: is a ligase activity, forming carbon-nitrogen bonds; is a catalytic activity, acting on a tRNA
